SC-236
Homo sapiens, Probes & Drugs

Targets (5):
- NFKB1 (nuclear factor kappa B subunit 1): inhibitor
- NFKB2 (nuclear factor kappa B subunit 2): inhibitor
- RELA (RELA proto-oncogene, NF-kB subunit): inhibitor
- PTGS1 (prostaglandin-endoperoxide synthase 1): inhibitor; biochemical pActivity 4.75
- PTGS2 (prostaglandin-endoperoxide synthase 2): inhibitor; biochemical pActivity 8.15
